Cited2 (Cbp/p300-interacting transactivator, with Glu/Asp-rich carboxy-terminal domain, 2)
Mus musculus, TFLink, small- and large-scale evidence

Targets (11):
- Ldhd (lactate dehydrogenase D)
- Pparg (peroxisome proliferator activated receptor gamma)
- Wnt4 (WNT family member 4)
- Nr5a1 (nuclear receptor subfamily 5, group A, member 1)
- Cebpa (CCAAT/enhancer binding protein alpha)
- Ldhb (lactate dehydrogenase B)
- Pdk2 (pyruvate dehydrogenase kinase, isoenzyme 2)
- Pdk4 (pyruvate dehydrogenase kinase, isoenzyme 4)
- Smad3 (SMAD family member 3)
- Mmp9 (matrix metallopeptidase 9)
- Fgf9 (fibroblast growth factor 9)
